microRNA set: BCL2L12
Species: Homo sapiens
Database: miEAA, miRTarBase mature

microRNAs (51):
hsa-miR-4303, hsa-miR-24-3p, hsa-miR-1207-5p, hsa-miR-4476, hsa-miR-15b-5p, hsa-miR-1238-5p, hsa-miR-6854-5p, hsa-miR-8087, hsa-miR-4632-5p, hsa-miR-1276, hsa-miR-646, hsa-miR-744-5p, hsa-miR-6735-5p, hsa-miR-539-5p, hsa-miR-455-3p, hsa-miR-424-5p, hsa-miR-4329, hsa-miR-16-5p, hsa-miR-125a-5p, hsa-miR-6721-5p, hsa-miR-548e-5p, hsa-miR-4481, hsa-miR-4524b-5p, hsa-miR-6835-3p, hsa-miR-6838-5p,
hsa-miR-6505-5p, hsa-miR-6124, hsa-miR-6761-5p, hsa-miR-7-5p, hsa-miR-3148, hsa-miR-1910-5p, hsa-miR-4758-5p, hsa-miR-6876-5p, hsa-miR-4745-5p, hsa-miR-4763-3p, hsa-miR-195-5p, hsa-miR-497-5p, hsa-miR-15a-5p, hsa-miR-643, hsa-miR-4436b-3p, hsa-miR-3670, hsa-miR-890, hsa-miR-6879-5p, hsa-miR-3616-3p, hsa-miR-3978, hsa-miR-4524a-5p, hsa-miR-4264, hsa-miR-18a-3p, hsa-miR-503-5p, hsa-miR-7843-5p,
hsa-miR-4251
